microRNA set: Pi15
Species: Mus musculus
Database: miEAA, miRTarBase mature

microRNAs (8):
mmu-miR-1843a-5p, mmu-miR-28a-5p, mmu-miR-3061-3p, mmu-miR-377-3p, mmu-miR-378b, mmu-miR-3965, mmu-miR-590-3p, mmu-miR-708-5p
